Organism: Homo sapiens
Source: miEAA, GO Annotations indirect mature

microRNAs (20):
hsa-miR-4524a-3p, hsa-miR-4779, hsa-miR-502-3p, hsa-miR-1249-5p, hsa-miR-764, hsa-miR-26b-5p, hsa-miR-8064, hsa-miR-9500, hsa-miR-7106-5p, hsa-miR-4524b-3p, hsa-miR-501-3p, hsa-miR-3665, hsa-miR-6797-5p, hsa-miR-6825-5p, hsa-miR-24-3p, hsa-miR-3185, hsa-miR-363-3p, hsa-miR-8485, hsa-miR-5589-3p, hsa-miR-765

microRNA set: mannan binding (GO:2001065)
